Organism: Homo sapiens
Source: ChEA3 tissue library, breast
Content: genes co-expressed with the factor in samples of this tissue

Co-expressed genes (300):
IGHVII-44-2, NAA11, RP11-536P16.4, LVRN, AC126365.1, GTSF1, DPRX, RNASEH1P1, CTD-2015B23.2, ABCB10P4, RP11-420O16.2, COX7B2, IGHVIII-38-1, HPRT1P1, CD44, RAG1, IGHV3-42, DPPA2, ABCB10P3, RP11-32B5.2, NBEAP1, RP11-697E23.1, RP11-467L19.6, PPP4R3C, CCNB3,
RP11-244B22.7, HSP90B1, RP1-97D16.1, PDIA3, ZNF280A, RP11-529J17.5, DDX53, SPANXD, APIP, SUMO1P1, FBXO3, MAGEA9, UGT1A10, AC087499.7, UPK1B, HOMER2P1, OR2M1P, IGHV7-40, RP11-124G5.1, DDX43P1, CNTN5, BMAL2, RP1-273G13.2, NIPA1, AC015922.5,
TRIM44, OSTN, PRKRA, OR51B5, STEAP1B, CWC22, GDA, MAGEC2, DDIAS, RP11-443P15.2, RP11-114H23.3, PSMA1, ARB2BP, ZNF132, CDH18, OLR1, MAGEA11, NLRP11, SQSTM1P1, PPFIBP1, DNAH8, IGHV3-36, FRG1CP, CAPRIN1, OR7E156P,
SDHD, TMEM52B, CYCSP6, RP11-703I16.2, COPB1, GIPC2, FRG1FP, CNTNAP4, RP11-415I12.2, OVCH1, ZNF614, PDHX, PTPN20CP, FBXL21P, OR8G5, DNM1L, CCNE1, DDIT4L, PPP1CC, SSX2, AC087499.9, CALB1, RP11-12N13.1, HSPD1, CNOT6LP1,
RP11-810K23.9, EHF, MED21, FASTKD3, IGHV1-45, CCDC77, DSCC1, BUB1B, RP11-483E23.3, RP11-536P16.8, CSAG2, CDKL2, RP11-30H9.1, RP11-331O9.2, C5orf34, IGF2BP3, STRN, CSAG3, UCHL1, BORA, HAUS2, OIP5, CHORDC1, ZNF544, MKRN3,
CDK8, REP15, DUXAP8, ZNF584, CDIN1, AADACP1, MAGEA2, CXADRP2, LIN28B, HMSD, CT45A10, GLRX3, RP4-595K12.2, CAT, TBC1D31, LCE3C, PAK1IP1, NDUFAF7, RP11-288C17.1, HERC2P3, CSAG1, RP11-603B24.1, MTND3P20, RADX, CENPIP1,
TAF2, MRS2, DDO, NEIL3, NLRP4, ARL6, RP11-313M3.1, MTBP, COG6, PRKD3, ZNF8-ERVK3-1, INTS4P1, AL109923.1, AL022067.1, RFC4, SFR1, NUSAP1, RP11-365P13.6, CTDSPL2, RP11-536P16.3, TRAM1L1, KIF18A, PTH2R, PTGES3, BLOC1S5-TXNDC5,
RP11-64D22.5, TTK, RRAS2, DEK, NUP62CL, PRIM2, MAB21L1, PPP2R1B, PMEL, SYCP2L, UBE3A, GPATCH11, EIF5A2, ABCB10P1, RPS18P6, CSAG4, AC005336.4, SPMIP4, IPO8, MRPL13, SSX4, SSX4B, OR2C3, GAGE12J, TRDMT1,
CD59, KNSTRN, TCP1, USP28, FAR1, RP11-3J11.1, MARK1, MLLT11, SUCLA2, NLRP7, KATNAL1, MRPL49P2, WDR76, AP3S1, GEMIN8P4, SP3P, RP11-572P18.1, MCU, DLG1, TPX2, ACTL6A, MSANTD3-TMEFF1, SPAST, VCX3A, NUDT15,
RP5-850E9.3, LRRK1, PRMT3, FOXQ1, NCKAP1, MAGEA9B, ALKBH8, ZNF670, NF1P8, ATP5F1C, GPN1, FBXL13, PPID, DHX57, ATP5F1AP8, AC019185.2, SINHCAF, CEP55, INTS13, RYR2, CASP4, CCDC91, RPL39P36, CALR, PAGE4,
CHAMP1, AGPS, HPF1, MAGEA6, PRDM5, AC084219.2, CENPK, MED30, CEBPZ, RAD51AP1, VTA1, NHLRC1, DSCR4, KIAA0319, THUMPD2, COCH, PTS, SGCZ, ATP13A3, BTF3L4P2, VCX, MAGEA3, RIPPLY2, STRAP, SPART,
GNA13, NSL1, SKP2, AGPAT5, MAGEA12, MTFR2, GAGE1, CEP112, FHAD1, TAF1A, CYRIB, GPN3, TRMT61B, PRKAA1, ZDBF2, CNOT11, FABP6, RP11-530A18.1, TDP2, FXYD5, C2orf69P1, ABHD10, TEX30, AC009065.1, TPP2

Transcription factor: SOHLH2 (spermatogenesis and oogenesis specific basic helix-loop-helix 2)
